microRNA set: SOX9
Species: Homo sapiens
Database: miEAA, NPInter precursor

microRNAs (3):
hsa-mir-101-1, hsa-mir-3134, hsa-mir-206
